Organism: Escherichia coli K-12 MG1655
Source: iModulonDB, dataset precise278
Method: independent component analysis of an RNA expression compendium
Expression variance explained: 0.03%

Member genes:
- ahpC (b0605): alkyl hydroperoxide reductase, AhpC component [Post-translational modification, protein turnover,and chaperones]
- ahpF (b0606): alkyl hydroperoxide reductase, AhpF component [Post-translational modification, protein turnover,and chaperones]
- dps (b0812): stationary phase nucleoid protein that sequesters iron and protects DNA from damage [Inorganic ion transport and metabolism]
- grxA (b0849): reduced glutaredoxin 1 [Post-translational modification, protein turnover,and chaperones]
- trxC (b2582): reduced thioredoxin 2 [Post-translational modification, protein turnover,and chaperones]
- ccp (b3518): cytochrome c peroxidase [Energy production and conversion]
- katG (b3942): hydroperoxidase I [Inorganic ion transport and metabolism]
- oxyR (b3961): DNA-binding transcriptional dual regulator OxyR [Transcription]

iModulon: OxyR iModulon
Regulator: OxyR
Function: Peroxide reductases
Category: Stress Response
Overlap with the known regulon: precision 100%, recall 17%
